# West Nile Virus Homo sapiens h WNVpathway

Organism: Homo sapiens
Source: Enrichr library BioCarta 2016
Set type: genes taking part in a curated pathway
Resource: http://cgap.nci.nih.gov/Pathways/BioCarta_Pathways

Genes (9):
- CYCS (cytochrome c, somatic)
- CASP3 (caspase 3)
- CASP7 (caspase 7)
- EEF1A1 (eukaryotic translation elongation factor 1 alpha 1)
- CASP9 (caspase 9)
- CASP6 (caspase 6)
- TIAL1 (TIA1 cytotoxic granule associated RNA binding protein like 1)
- TIA1 (TIA1 cytotoxic granule associated RNA binding protein)
- APAF1 (apoptotic peptidase activating factor 1)
